Gene set: GOBP_PYRUVATE_TRANSMEMBRANE_TRANSPORT
Species: Mus musculus
Database: MSigDB 2026.2.Mm, GO biological process
Description: pyruvate transmembrane transport
Exact source: GO:1901475

Members (7):
- Gm4984
- Mpc1 (mitochondrial pyruvate carrier 1)
- Mpc2 (mitochondrial pyruvate carrier 2)
- Slc16a1 (solute carrier family 16 (monocarboxylic acid transporters), member 1)
- Slc16a11 (solute carrier family 16 (monocarboxylic acid transporters), member 11)
- Slc16a3 (solute carrier family 16 (monocarboxylic acid transporters), member 3)
- Slc16a7 (solute carrier family 16 (monocarboxylic acid transporters), member 7)
